Organism: Danio rerio
Source: Gene Ontology annotations
Aspect: cellular component
Evidence codes: IBA biological aspect of ancestor; IEA electronic annotation

Genes annotated directly (3):
- csnk2b: part of, IEA; IBA
- zgc:86598 (zgc:86598): part of, IBA
- csnk2a2b: part of, IBA

GO term: protein kinase CK2 complex
A protein complex that possesses protein serine/threonine kinase activity, and contains two catalytic alpha subunits and two regulatory beta subunits. Protein kinase CK2 complexes are found in nearly every subcellular compartment, and can phosphorylate many protein substrates in addition to casein.
Identifier: GO:0005956
Synonyms: casein kinase II complex
Parent terms: is a intracellular protein-containing complex; is a serine/threonine protein kinase complex
